photoreceptor cell maintenance
Xenopus tropicalis, Gene Ontology annotations

Any process preventing the degeneration of the photoreceptor, a specialized cell type that is sensitive to light.

Identifier: GO:0045494
Parent terms: is a multicellular organismal process; part of retina homeostasis
Aspect: biological process
Evidence codes: IBA biological aspect of ancestor; IEA electronic annotation

Genes annotated directly (2):
- nxnl1 (nucleoredoxin like 1): acts upstream of or within, IEA
- nxnl2 (nucleoredoxin like 2): acts upstream of or within, IEA

Genes annotated directly: involved in, IBA (4):
- bbs12 (Bardet-Biedl syndrome 12)
- LOC100493599 (spermatogenesis-associated protein 7 homolog)
- rp1l1 (retinitis pigmentosa 1 like 1)
- spata7 (spermatogenesis associated 7)
